Organism: Homo sapiens
Source: miEAA, miRPathDB WikiPathways mature

microRNAs (55):
hsa-miR-133b, hsa-miR-423-5p, hsa-miR-208a-3p, hsa-miR-942-3p, hsa-miR-4475, hsa-miR-324-5p, hsa-let-7b-5p, hsa-miR-6778-5p, hsa-miR-429, hsa-miR-25-3p, hsa-miR-1295a, hsa-miR-4697-3p, hsa-miR-1233-5p, hsa-miR-203a-3p, hsa-miR-505-3p, hsa-miR-193b-3p, hsa-miR-6892-5p, hsa-miR-146a-5p, hsa-miR-200b-3p, hsa-miR-4720-5p, hsa-miR-124-3p, hsa-miR-135a-5p, hsa-miR-708-5p, hsa-miR-3688-3p, hsa-miR-6875-5p,
hsa-miR-142-3p, hsa-miR-208b-3p, hsa-miR-1180-3p, hsa-miR-200c-3p, hsa-let-7i-5p, hsa-miR-3972, hsa-miR-223-3p, hsa-miR-144-5p, hsa-miR-4799-3p, hsa-miR-29a-3p, hsa-miR-34c-3p, hsa-miR-29b-3p, hsa-miR-744-5p, hsa-miR-4688, hsa-miR-4471, hsa-miR-6124, hsa-miR-8084, hsa-miR-5588-5p, hsa-miR-30a-5p, hsa-miR-1202, hsa-miR-4683, hsa-miR-1252-3p, hsa-miR-5681b, hsa-miR-6834-5p, hsa-miR-221-3p,
hsa-miR-4293, hsa-miR-6743-5p, hsa-miR-8059, hsa-miR-92a-3p, hsa-miR-3126-5p

microRNA set: Pathogenic Escherichia coli infection
